# hsa-let-7c-5p (part 2 of 4)

Organism: Homo sapiens
Source: DIANA-TarBase v9

Targets supported by HITS-CLIP, continued:
MAP9, GLP2R, FAM219B, PRRX1, KLHL12, CNFN, UNC80, ENSG00000268193, DZIP1, SLC7A2, TRAK2, RFX4, OSBPL1A, ART4, CFAP263, CFAP300, MIF, PCDHAC1, C5AR2, ZFY, MFAP1, SNTA1, PCDHA7, RAB3C, PTPRZ1,
GABBR2, ERAP1, SLC12A8, PDE10A, ELOVL7, KIF14, INPP5F, PDCD1LG2, COMP, ACTBL2, IFT56, RFTN2, GMDS, WDHD1, SEPTIN7, EID3, FANCL, COL1A2, COG3, IKZF4, WASHC2A, ENSG00000141979, COL13A1, ITGA1, ATPSCKMT,
NTN3, DLG3, ENSG00000284952, CENPK, CFAP410, RPS2, NRBP2, AGO4, ZNF527, ZNF667, BCO2, DBN1, HABP4, FBLN7, G6PC1, DUS4L-BCAP29, AFF2, PPM1E, ITIH5, SLC37A1, RWDD3, CDH4, SNX12, SFMBT1, ZHX1-C8orf76,
VCAN, PRMT9, PAK1IP1, ENSG00000291240, PI15, ROBO1, C11orf87, PRKCG, FAM135B, BNC1, FRMD5, CBX1, ENSG00000254553, TSPAN11, NHEJ1, SNAP91, SOBP, MOGAT3, RFXANK, ENSG00000284461, MAP3K12, ATP11B, COL5A2, GPR139, LIPA,
PIK3R2, PNPLA3, IDS, STK17A, SPART, FMNL1, TYSND1, GAD1, GALNT4, VANGL2, TNFRSF11B, TPI1, CDH13, VPS35L, TBCB, TP53BP1, IMPACT, UNG, GFRA1, G6PC2, UTS2R, WDR89, TRIM5, GZF1, ING2,
CYP2C8, PLA2G4B, BMAL1, ATP6V0D1, KCNJ3, TM6SF1, ANAPC4, FKBP9, ODF2, ZNF398, POTEM, LYPD1, ADGRB2, MYCN, MIOS, DPP10, SEPHS2, SH3GL3, PLEKHA5, TPTE, CTNS, SLC30A5, HOXB9, AFG3L2, CYRIA,
CTRC, RFT1, ENSG00000280148, GFAP, ARHGEF37, PLXNA4, VAMP5, ANKRD45, ZSCAN22, DNAAF11, MPO, NDUFAF4, UBE2L3, PNPLA7, CCZ1B, SST, CABP1, LZTS3, PCDHGA8, FTSJ1, FANCM, DYNC2I1, SHROOM2, NRROS, KLHL4,
HADHA, MGAT5B, ZNF365, TTC28, CYP26A1, SHQ1, SLC4A5, TUBD1, FNDC9, NIPSNAP3A, PCDHGB2, CD109, FBXO7, CADM3, ING3, MME, ARHGAP36, OTUD5, SFMBT2, NEK6, CPT1C, TTBK2, FOXO1, ENSG00000283782, ENPP2,
SORCS3, BAG5, ADAM22, KCTD16, TMEM236, JMJD4, TMEM69, ZNF76, ATP5MC1, MYRIP, BMP7, LPAR4, DCAF13, HAP1, TMEM59L, SPOCK1, PDE8B, CGA, RPS6KA5, DRP2, C16orf89, TRIM44, CCNYL1, SDHA, SNED1,
PCDHGA9, PARN, KCNJ10, DARS2, PTPRB, NPC1, B3GALT9, UBE2QL1, ENSG00000272772, SLC35G2, SPPL2B, SIPA1, ZNF492, CENPF, PEX39, LMO3, LRRC4B, LOX, CAP2, SRL, DTWD1, ING1, HDHD3, ZC4H2, NALCN,
PHTF1, CIAO1, MAL, MRPL27, CIBAR1, PTER, CD83, PYGB, KCNT1, CSPG4, FANCD2, GUCY1B1, NPC2, TCAF2, SLC3A2, SLC6A3, ENSG00000258728, BCAT1, MAP1A, ENSG00000267261, HHIP, SLC40A1, CKMT1A, RAN, ACSL1,
EIF4E3, KATNBL1, DLGAP2, PCDHA4, USP45, ABHD18, PDHA1, IFT52, B3GAT1, MPLKIP, RAB6A, MMP24, ENSG00000285708, EFEMP2, TEX26, SAMM50, SEZ6L, SNAP47, TP53BP2, OR10H2, GPR173, PLS1, CHST10, TMEM44, SLC17A6,
LYSMD1, SLC67A1, SYNE1, ENSG00000290180, ENSG00000286192, PCDHGB1, STX16-NPEPL1, ENSG00000255508, MKRN2, DDN, CDH5, ALDOC, CPPED1, SCD5, PCDHGA1, AC005726.1, GAB2, ENSG00000267477, HAPLN1, ENSG00000288591, PKNOX2, ADGRG2, DGKK, MYBPC1, RPS6KL1,
TANK, ST6GAL2, ZFP14, INHBB, NKPD1, PCSK9, DUSP22, CIT, RAB4B-EGLN2, BCL2L2-PABPN1, JADE2, ERMP1, PHF20, C8orf82, SLC25A40, FGD4, FBXL7, LHFPL4, REG3G, CTCF, ZNF737, RNF144A, ACAA2, ACTC1, CTH,
ANKRD6, PSMB6, SCN4B, OLFM2, VXN, SPRTN, SAC3D1, EEF2KMT, ENSG00000285868, RORB, ALPI, LAMA1, DARS1, GTF2H4, NRBF2, ENSG00000285816, APBA1, ZNF385B, MYG1, TP63, SLC1A4, THBD, A1CF, ENSG00000285446, SMN1,
ST8SIA5, GALNT16, ZNF536, ZGRF1, TMEM278, NHP2, MUC20, DHRS7, STYXL2, PC, ENSG00000288674, ITGB3, RPS15A, TCAP, ARHGEF38, ENSG00000286001, CARHSP1, TMEM231, PSMA1, ENSG00000268361, MTUS2, TFF1, PTPRO, FAM216A, CHGB,
SIL1, GATA3, PELI2, PIGY, PAK5, WIPF3, LMBRD2, OSBPL2, RUNDC3B, FAM229B, NFASC, SLC37A2, SNURF, ARHGDIB, FAM131B, MAN1C1, ZNF670, MTRES1, SERTAD4, LRGUK, ZNF575, POLR2J3, SPNS2, ENSG00000285839, ENSG00000283149,
ACADSB, LYPD5, BIN3, ALS2, ACTRT3, CEL, PIBF1, IER2, HACD1, EPS8, CASP1, WDR19, IFT172, ATXN7, ENSG00000272921, KLHL2, WHAMM, OGFOD2, ENSG00000285837, HECTD2, MT-ATP8, SDHAF4, TRIM38, ENSG00000277971, GPC4,
PLTP, FNDC1, ARL15, PRICKLE2, CEP68, MORF4L2, CRYAB, SNX1, SLC4A10, DYNC1I2, SLC6A14, CCDC138, GRIN2A, PREX2, CHDH, LHX4, SALL2, PRIMA1, RARS1, CNTN3, STYX, BMF, TMED3, ST8SIA3, RPL37,
RPH3A, COL24A1, TMEM200A, TMEM54, RNF103-CHMP3, SULT2B1, SLC25A16, SERF1B, VTI1A, ADAMTS2, SMN2, TIGD6, PHF2, RFK, KATNB1, BET1, EPHB1, CYYR1, TBK1, TOMM40, ENSG00000280893, DCUN1D3, SPATA31H1, HIRIP3, IK,
ENSG00000273167, SLC35F1, SAMD8, PCDHA10, AFAP1L2, RFPL2, NEXMIF, GSAP, ENSG00000283761, DCTD, HSD17B13, PLCB4, NDUFS5, INKA1, CPB1, TRAF5, IFI27, ACBD5, ETS1, ENSG00000285982, PAFAH2, GPATCH11, NRAP, VWC2L, STK39,
TENM3, OXCT1, CTSH, TNS4, CARNS1, RASGRF2, C6orf141, GPC6, CHRNB2, MGP, NBEAL1, WDR7, ZNF511, TFB1M, FER1L6, LYPLA1, CRP, MAPK9, TATDN3, ARMCX2, OPALIN, CHMP3, ENSG00000273088, DLX6, TENM4,
TMEM263, ADAMTS16, DBR1, MAGED2, LINGO3, SLC16A2, ENSG00000264813, BIRC2, ERGIC3, RUMY2, SEZ6, ADAMTS8, MTERF3, GPM6B, NASP, TAF5, ENSG00000285589, EXT1, RPS20, CALN1, PTGS1, ZNF354A, PLPPR4, KHDRBS2, B3GNT7,
C6orf163, LY6K, MEIS2, CPM, ZNF662, REXO5, GATA2, PRIM2, OBI1, CXXC4, CDC42EP4, ENSG00000285713, MYO5B, AMACR, MPPED1, TF, ETAA1, HTD2, CLCN4, PCDHGA12, SPON1, C1QA, GABRG2, STXBP5, ACOT13,
CLSTN2, GPR155, TCN2, GPR85, NACAD, PDZD2, RTF1, RGS17, GPR156, DNPH1, ENSG00000255439, SCFD2, TTLL1, PHACTR1, TIAM2, CSNK2B, CENPP, APOD, CDH23, CIAPIN1, COL15A1, KIAA1549L, TRIM60, DPP4, BUB1,
PCDHA5, RIN2, TPK1, ENSG00000291313, HSPA12A, KCNS2, TRPC5, MYLK, NCAM2, ARHGAP42, GABRA1, CDH10, ENSG00000260342, SEC62, GJA4, P2RY12, TBC1D23, BTBD8, PET117, FDX1, CELF4, TDRD1, CSNK1G3, ERI3, ANKAR,
ENSG00000284946, TMX2-CTNND1, SEC13, KDM4C, CENPC, UACA, CTXND1, DCTN2, ZSCAN32, ENSG00000285082, RGS7BP, TGM1, GPR158, EML5, PLXDC2, ENPP1, MYO10, SV2A, ENSG00000288699, PSD4, EPM2A, ESS2, PRKCA, RNGTT, ENSG00000255330,
EIF5, BARX2, C2CD2, MAPK8IP1, NMNAT2, ABCC8, ENSG00000289685, LRRC7, LDB2, GUCY2D, IL17RC, LNPK, PPP1R3D, TASP1, REG3A, PCDHGC5, CELF3, COL12A1, ENSG00000273049, DGKE, CHADL, CPAP, DET1, LRMDA, SLC5A5,
CAPN3, UST, H4C6, ZNF99, MIA2, FBXO32, PAQR8, CCNH, GABRR2, AK5, TUBA1A, ULK2, TANGO6, NIPSNAP2, LRRC39, ADGRG6, SEMA3B, SMIM17, ATP2B2, MESD, FLT4, GREM1, MIPEP, RSPRY1, PTPDC1,
ATP9B, IDH3G, MPST, IRF7, MYO15B, LMO7, DDX23, TTC39A, LRRC24, ZBED1, PKP2, PIK3CG, IL11RA, PORCN, RUFY1, PGRMC2, AATF, ENSG00000283201, ATG10, GTF2H2C, GRIN1, IFNB1, ENO2, ADGRV1, KANK1,
IGFBP1, AHNAK2, NPTX2, CPNE6, TRMT9B, MYLIP, IL1R1, HACD2, MECR, ENSG00000197991, WDR45, GNAL, INSYN1, SRPK2, DDX51, HCN1, TRMT44, EPM2AIP1, C1QTNF3-AMACR, SPARC, FRRS1L, ARHGAP8, PPP2R2B, ENSG00000255872, LCN2,
SLC12A5, STC1, ANTXR2, SLCO1A2, GATC, TMSB10, ST8SIA4, TRIM66, ATP5MF-PTCD1, CHN1, GFUS, HSD17B11, PCCA, ARL2-SNX15, STXBP3, ATRX, SULT1C4, PER3, RANBP3L, FSCN2, DENND6B, DIO3, H2BC17, SATB1, ENSG00000283580,
TRIP11, KRT5, SPTB, NIPA2, SWI5, HTR1E, SCN1A, TIGD2, KCNQ5, NIPAL4, TSPAN13, SLITRK1, PLCD1, GPN3, ZFP37, LRRC3, F2R, ELN, NADK, PABPC3, ENSG00000267318, DLG2, INA, YIF1B, ZNF280C,
NAT9, ZNF154, ENSG00000282034, MYO16, CCDC51, PHACTR3, SLC27A2, GPRASP2, AFF3, PEX14, MBLAC2, ENSG00000285991, KIAA0408, VWF, SLC35D1, COPG2, SERPINA3, ATRN, LANCL3, WDR75, MID2, XXYLT1, SBF2, LRRTM3, ACACB,
ANKRD26, MMP3, MAGEL2, ENSG00000288550, PROKR2, NGF, ATXN7L1, MAB21L3, SLCO4C1, HOMEZ, HID1, PARVG, FXYD6-FXYD2, ZNF518B, PPIP5K2, TIA1, MAP3K8, DTX4, RABGAP1, VILL, GYG2, POLG2, AASS, TADA2A, PLN,
MYOM1, SLC39A3, F3, CENPL, POLE3, NDUFB5, CAMK2N1, APBB3, ENSG00000285245, SYTL2, ENSG00000285218, PLEKHH3, DUS4L, TLNRD1, GPM6A, GATAD1, CPEB1, CNKSR2, FGA, SH3GL2, ASAP3, ELAVL3, XRCC1, BHLHE22, TEX14,
IGF1, H2AC6, STAT5A, ENSG00000284820, TSPAN2, ARHGAP10, USP35, DZANK1, BCLAF3, PNISR, DCX, RBFOX1, ENSG00000264058, HAS2, TPPP3, NRDE2, MRAS, TMX4, ENSG00000290318, ENSG00000272822, TENM1, ARL6IP6, GRIP2, GFRA2, RWDD4,
HMGN5, DNAJB1, CDCA7L, ETV1, CMTM4, TRIM67, CHKA, SENP7, CASKIN1, CUL1, ZFYVE1, PLAAT1, PIANP, KCNMB4, VAV3, ENSG00000258653, SCUBE1, ADM, ELAPOR1, ABAT, LDB3, ZFP28, ERICH3, CDC27, PKIA,
ENSG00000289692, SLC25A42, TERF1, MPP7, PLXNB3, TIGD7, RHBDL1, ZC3H11B, DSCAML1, IMPDH1, WDR5, GPC5, PCDHA13, METTL3, GBP4, GTF2H5, BRIP1, RBM17, SMIM45, KIF23, ENSG00000262560, MPHOSPH9, DNAJB2, DCTN1, ARHGAP20,
ZNF205, FAM20C, MBOAT2, UBALD1, ASTE1, ANKS1B, LY75, ATP6AP2, LNX1, KCNA3, LUM, SPTY2D1, OLFML2A, AIMP2, CYB561D1, NEK3, SHISA9, KCTD12, EHBP1, SRPX2, STMN2, CIAO3, PLPPR1, GPN1, ACSS2,
DCAF17, FAIM, MFSD2A, LUC7L3, NME7, CDH22, TMEM65, NLRX1, PCYT1B, SYN3, TRUB1, SIPA1L2, NUDT13, TOR1A, ENSG00000267120, SPECC1L-ADORA2A, MOBP, ABHD3, KRT222, MBTD1, AQP4, RUVBL1, RPUSD2, PCDHA3, KCTD8,
NUDT11, SCHIP1, SYNPO2, ENSG00000271741, ENSG00000286231, TMEM120B, PICK1, MOSPD3, PTPRD, TTC13, ENSG00000289653, PPA2, OPCML, HLF, ABCC11, P4HA2, TMEM132B, INPP4A, ENSG00000257921, CPN2, KCND2, ADH1B, CAMK1D, EFCAB12, ITGA11,
SLAIN1, ZNF234, MTFMT, POLR1C, GRIN2B, UCP2, ZDHHC22, KCND3, ELAVL4, ZBTB16, CDH11, MNAT1, SIM1, UIMC1, CCSER2, PHKA1, PKN1, CHCHD5, STRIP2, HEATR5A, ADAMTS15, MRPL35, PCDHGA6, HACD3, XRCC2,
ENSG00000283321, ENSG00000198211, SCRT2, METTL25, APCDD1, PRKN, SEC11C, APPL2, LMLN, DPYSL2, TPCN2, ICA1, HCN2, FMO2, FSD1L, ABCC9, TIMCC, TSPAN15, SH3KBP1, VSIG4, BOD1L1, UPF1, PLCL1, CNTN4, NIPAL2,
ITGB2, GDA, DEPDC1B, SFRP1, HAPLN4, TLR3, SLCO1C1, BBS1, ACAN, ANKRD13C, RGS4, IGFBP5, TDRKH, PRUNE2, HCRTR2, ZNF84, TTLL7, ERBB4, BRINP2, PPIG, CNKSR3, SEMA3G, ABRAXAS2, HSPA14, PCDHA6,
ADARB2, C4A, HGSNAT, ENSG00000288698, INTS15, LMCD1, SLC7A14, N4BP2L1, DOK6, HPCA, JAM3, UGDH, IGHMBP2, APC2, USP8, INPP4B, SHF, DPF3, CMTR1, HIF3A, DSCAM, ACO1, RMI1, ABCA13, ENSG00000272916,
CADPS, SLC9A8, RRAGB, SLC24A2, FABP7, SPTLC3, GC, UPF3A, ENSG00000260092, H2AC25, KBTBD3, PPP1R15A, DYNLT2B, CRYM, LONRF1, LRRC4, CFAP418, ZNF521, ATP6V1H, MAP7, THYN1, APOB, WNK3, POLGARF, ENSG00000203546,
SLC67A2, FEZ1, HECW2, TBC1D22B, OR2L3, POU3F4, PRMT3, SETBP1, LTN1, TIMM29, FAM114A2, DUSP26, SRSF12, EPHA6, APLP1, CYP46A1, FANCF, ENSG00000167774, PCDH11Y, ENSG00000260007, TARS1, FSIP1, CCDC50, SYP, RSRC2,
RNF152, ATG7, GRM4, PCDHGB3, PCDH11X, DLK2, GALNT1, HRH2, ARHGEF1, CHRM1, SLC17A4, SH3BGRL2, MCUB, CCDC120, TAPT1, HEATR5B, BBIP1, SPTAN1, SLC1A2, NRN1, SLC6A15, C2CD5, ZNF337, GDPD5, PSMD14,
PTGES3L-AARSD1, CXCL12, HECW1, BEGAIN, SYNGR1, LOXL3, PLK3, HMOX1, KLHL25, SEMA6D, PRIM1, SPAST, ARHGEF10, ARHGAP26, SSTR3, ZBTB12, PRRT2, PRKCE, CNOT10, CASTOR2, SENP3-EIF4A1, FOLR1, CRB1, MYH10, CYP2J2,
DNER, CDKL5, ASCC2, RBMXL1, FZD2, NHSL2, HOXC11, HPCAL4, TAF1, SYCP2, PCSK1, CGNL1, CPNE4, RANBP17, CARMIL3, RIOX2, PIEZO2, SLC30A8, CADM2, STXBP6, ENSG00000285777, MMP16, COBL, MAGOHB, LRP1B,
CD82, FCHO2, ITGA7, ARMC9, SHISA4, SUMO1, SH3D19, MOCS3, GPHRA, TRIM21, SYT6, SEPTIN4, CIART, COG7, ZNF583, ARL1, ENSG00000273259, SRSF4, CHAF1A, CCDC180, PTPRT, H2BC6, PDE1A, RECQL5, ELF3,
ATRNL1, WWTR1, CABLES2, CEMIP, POTEF, GPR75, DHX40, MAGED1, CACHD1, SERPINF1, SCN2B, ANKHD1, ROBO4, GABPB1, REPS2, BMS1, SRD5A3, NAA80, SYT3, CCS, PCDHB13, PALM3, ALPK1, GRPEL1, ENSG00000268533,
KIZ, CAB39, CD37, ENSG00000267303, TGIF2-RAB5IF, SLC2A13, KLHL22, BEND6, ARHGAP31, TMEM59, ITIH3, BPHL, TGFBI, NEMF, TVP23B, UROS, MOCS2, NEDD9, MYO5C, ZNF48, NUDT15, ROBO2, PCDH9, BMERB1, ABCF2-H2BK1,
MDGA1, ENSG00000285932, TRHDE, FUCA2, CPLX2, DKK3, PTGIS, PNMA8A, MGAT2, PPEF2, BMPR1A, DAAM2, CSGALNACT2, TIMM9, USP25, GFM2, MMRN1, CACNA1I, SLC32A1, TMED9, CYFIP1, UNC5A, FGGY, GRM3, BTBD1,
MECOM, LPCAT2, GINM1, CACNA1B, SWAP70, SLC20A2, MUC1, RSPH3, SMOC1, HACL2, TFAP2C, CABS1, WRAP73, MTO1, ITPKA, CCN2, GTF2H1, RIOK2, SLC2A6, POC1B, GPLD1, BOC, MEGF6, FAM171A1, CADPS2,
ENSG00000269590, CRACD, DNAAF9, OPLAH, NRG3, MEDAG, EFNA5, ABCB7, CCDC12, LINGO2, REV1, SLC6A1, ANGPTL2, CREG2, RIN1, CTTNBP2, TSEN2, STARD9, ALPL, CCDC85B, ZNF10, FOXF2, CSGALNACT1, CIB1, LRRTM4,
ENSG00000100101, PGM2, ENSG00000260914, AHCYL2, ZNF732, TSFM, LRRN2, SRGAP3, CCDC170, PLPP4, PDGFC, ENSG00000258539, GTPBP8, ASTN1, CDH24, HOXA7, PCDH17, ALOX5, PLA2R1, CNOT8, ANKFN1, CAMKK1, AKAP8L, PCDHGA7, HEATR6,
NRCAM, KIFAP3, RCCD1, PTCHD1, GREM2, FMN1, CEP164, DAD1, TUBGCP6, PAX6, SH3TC2, XRN2, C1orf50, FAM120B, MAN1A1, PHKG1, USH1G, CEP112, GABRB1, PCSK5, GABRA4, EPB41L2, RP9, GOLGA7B, PATJ,
TUBGCP5, SLC1A7, PNRC2, PGAP1, RHBDD3, SEMA4F, CLGN, HDAC11, ZC3H6, QPCTL, GPR22, ASXL3, LRRC49, KIF16B, OSGEPL1, HHIPL1, NR0B1, TC2N, MIMS2, NLGN4Y, SULF1, SLC4A8, NEURL1, MIPOL1, NDUFS8,
CACNB1, FADD, THADA, ATXN2, ADAMTS19, GLRA1, TNR, TLR4, ARMC10, PRPF38A, DIABLO, SHPRH, HNRNPR, XRCC6, DES, AGL, ENSG00000255639, MAF, SHC4, ENSG00000256349, MTMR7, COL6A3, ZNF423, IL34, ENSG00000261732,
MYT1L, SLC19A3, EWSR1, CIP2A

Targets supported by HITS-CLIP, Luciferase Reporter Assay, PAR-CLIP (1):
- EDN1 (endothelin 1)

Targets supported by HITS-CLIP, PAR-CLIP (4565):
PIK3R4, HIP1R, KLF3, SMAD2, CEP350, PPIL2, NALF2, NDUFV2, TPD52L2, PCDH18, TRIM3, DCAF8, SLC35H1, ABCA12, OLR1, SUV39H2, MCL1, GINS2, PHB2, KCNK6, TBCC, RAB11B, RASGRP2, SDHAF2, ATP8B1,
PDZD8, MEST, SPRY4, SRSF2, HS3ST3B1, NIBAN1, IGDCC3, PTPN12, GLS, RIMS3, UBE4B, MYBL2, KAT5, GPSM2, RSBN1, RABGEF1, AHCY, ARL14EP, CYRIB, PTPRU, CYTH1, NSF, SH3BP2, IKBKB, CNNM1,
INTS5, SRGAP2, PPM1D, ANKRD52, WDR45B, SLC35A4, RBM19, PTPN1, TIMP1, ZBTB21, PLXNB1, TM7SF2, EPN2, STXBP1, EPRS1, ACTL6A, SIX4, MGAT4A, LLGL2, TLCD4, CD48, HM13, GRSF1, ZNF546, ARL2BP,
HSD11B2, ABHD10, CCDC82, DUSP8, VPS18, GANAB, C1orf115, STX6, ZMIZ1, ZNF587, OSBPL11, EEF1E1, DHX30, TMTC1, ANKFY1, ZBTB26, MMUT, ATP2A3, SLC52A3, OPA3, NARS2, ATP9A, VMP1, SGSM2, FADS2,
ARID2, CRISPLD2, RC3H1, UBE2J1, SLC39A9, NTPCR, ZNF426, MACF1, TARBP2, FLOT1, TPRA1, NDUFB7, SEC31A, PLCB3, ZNF532, GAL3ST1, RAVER1, DPY19L1, CASP3, CD151, TCF7L2, CKAP2, ABCC5, MARCHF9, FBXO3,
AFG2A, TIMM22, PDHX, SMARCA4, RANBP6, SLC25A32, IL33R, MAFB, GPATCH2, PSMD10, PPARG, N4BP3, BTBD7, STX12, TRMT1L, EXTL2, KAT14, RBBP6, FBXO42, USP54, NEK4, STARD13, UHRF1, PTGR2, MAFG,
ZNF106, JPT2, ALMS1, LOC128125816, RHOA, ENDOD1, ERBIN, C9orf72, TM7SF3, SLC25A3, HBEGF, NUPR1, RANGAP1, ABCC1, RMP24, KDM4B, EEF2, PRLR, SMCO4, MINK1, TCF25, RALGAPB, ENSG00000249209, MTCH2, ZNF493,
RBBP7, SCAPER, ACTR1B, SLC43A2, ONECUT3, SLC44A2, TACC1, PSMB7, ZC3H13, PALS2, UBE2M, CCDC97, SH3BGRL, RNPEPL1, ELL2, FARSB, TECPR2, JUP, CRAMP1, SZT2, RAI1, HSPB7, DHCR24, HJURP, TSPYL5,
CTPS2, FBXL18, SEMA6B, CDK13, PIGO, KIAA2013, ARPC5, DCUN1D2, CDK16, B4GAT1, MTAP, GGA2, CTSD, NSUN2, RBM8A, SLC6A17, PRTG, SBNO2, MYSM1, IGSF8, RLIG1, RBM20, LRFN4, POLR1G, GLT8D1,
BAZ2B, AFTPH, CHD9, ERCC3, PPP5C, SYNM, JMJD6, COL18A1, FIBP, VPS13C, ILF3, GABARAPL1, TMF1, CEP55, SDCBP, CEP76, CYFIP2, BTAF1, BTF3L4, TOE1, VPS26B, AXIN2, MTMR3, ABCA1, SH3RF1,
WDR35, POLH, NR2F6, GRINA, ACAP3, HNRNPUL1, ITCH, INTS2, FHIP2B, NPTN, AMD1, CDK6, PIKFYVE, ZNF623, CLU, ANXA6, OLIG2, TMEM147, SNX2, SUMO2, CGAS, PARP6, ARHGAP32, MYO5A, C8orf58,
VEZT, TOM1L1, UBR7, SGO2, CDH1, C14orf132, UTP11, POMGNT2, KIAA1191, TSPYL2, BICRAL, ZPR1, SHANK1, TNC, BMI1, MSANTD2, MAST1, ZNF766, LIG3, RAB11FIP4, LIMK1, ZNF362, MED25, ST3GAL1, RUSC1,
CDC25B, FBXW7, TBC1D12, SLC41A3, ATP6V1A, TWNK, NACC2, CELF1, KLHL20, CTC1, TGFBR3, CAMK4, NDUFS1, CTSZ, ANKRD11, SPRED2, MFSD8, DELE1, ATAD2B, DENND4A, ANXA7, TPPP, DGAT1, FHOD1, SNX30,
ANKRD13A, CHP1, PTTG1, USP16, ZNRD2, NEK9, ZNF143, ZC3H3, EIF1, BLVRB, STARD10, ARHGEF26, CS, PDPR, PRKAB2, LSS, TMCC1, PCNX4, ORC3, ANKRD28, ANAPC2, PYGO1, FRAS1, STK4, CALU,
COG1, HYOU1, C9orf40, TLK2, MSANTD3, ATP5F1A, CPNE8, GNA13, KLHL21, USP11, FADS3, SIRT1, PARS2, OTUD6B, PLIN2, CWC22, AUTS2, FIP1L1, TEX2, SLC41A1, RALB, CMKLR1, BRCA2, LLPH, SMIM10L1,
LPAR1, SCO1, TBC1D16, ANKRD12, NHERF1, CHD8, DYNLL1, SMAP1, AGO3, GSK3A, NCOR2, SIK3, POC5, SLC4A1AP, HTT, FOXM1, MCUR1, HSPA4L, DGKA, RASAL2, PIP4K2C, PLA2G15, NBEA, ARGLU1, ZNF12,
RBM3, PPP1R11, ZBTB4, MRPS22, EIF5A, CNTNAP1, ITGB5, FOCAD, MAPRE2, EPG5, PRDM2, AFF1, PLEKHH1, BLMH, PCM1, COASY, DDX3X, ARHGAP28, PTCD3, ITPRIP, RC3H2, WASF2, PPP3CC, L1CAM, NSUN3,
PAPPA, UCHL5, INO80D, PPM1F, CEP295, MDH1, RNASEH2A, PPARGC1B, OAZ2, TSPAN18, RAB36, CCNT2, KCTD20, ZHX3, TRPM7, PLXNB2, CCDC93, E2F6, POC1B-GALNT4, VPS26A, SUPT20H, NKIRAS1, TMEM25, TMEM64, MSI2,
ABLIM1, LPIN1, BCS1L, DHDDS, DDOST, METTL16, RAPGEF2, SLC66A2, ZC3H14, RBM10, SRGAP1, EIF2AK4, KRT19, DBNDD2, KDM5A, REXO1, FBXO21, SLC4A2, PDE2A, COPE, PEX26, HLA-A, TUBG2, KDM4A, SMC4,
UBAC2, ADGRL1, GRK2, LIF, TMEM68, BRD2, CUL5, CPSF1, ISYNA1, GUSB, PCYOX1, GPN2, LIN7A, STRN, ZFAT, TRIB2, LAMC2, CCDC6, LITAF, MACROH2A1, DIAPH3, WWC3, PAF1, EVI5L, HNRNPDL,
TBC1D13, CIAO2B, RBM38, MTHFD1, ZNF219, TAB3, RCC2, PABIR2, SYPL1, H2AC15, SNF8, WNK2, PEX13, TPT1, CALCOCO2, KRR1, LOC112694756, ZMYM2, ALKBH1, DCAF7, SIRT2, TAGLN2, MAGT1, WIPF1, VCP,
MTMR6, CREB3L1, PARP14, RALBP1, ADK, GPR107, SLC10A7, NKAPD1, DIS3, GGA1, SP1, UBALD2, LRP8, CAPZA1, RPL31, ZC3HAV1L, NKTR, ACTR2, ARPIN, CALCRL, KAT2B, ZNF318, TFRC, LDB1, UBE2D3,
PDCD6IP, PKN2, ZNF382, SLC16A13, MDN1, MLLT6, RAP2B, BBS7, ZNF282, ARHGEF3, TBR1, LCMT1, ZNFX1, DSEL, SMARCC2, SNAPC1, JMY, MFSD12, OLFM1, PFKFB3, MNT, SOX9, DBF4, SLC10A3, SNX5,
ADCY1, DNAJC6, AIP, CTTN, TUBB2A, RAB1B, ZFHX3, ILF2, DOCK4, JADE3, XPO5, ARHGAP5, SLC31A1, SAP30BP, ASIC1, MMP15, YME1L1, MED14, ALG10, PSME4, NES, NOC4L, YWHAZ, MED1, C6orf47,
MTF1, COLGALT1, RBM39, NIPAL3, DAPK3, TSPAN5, WBP2, PARP4, MTPN, ZFYVE9, RRBP1, PCSK7, UBTD2, CHTOP, ZNF875, NANP, ARL3, HTATIP2, DBT, CPSF6, BAIAP2, SYNJ1, CYP2R1, FZD4, SLC50A1,
PKDCC, ATP1B1, TMEM161B, PNPLA6, ALG13, FBXW2, SEL1L, AKNA, DPP8, DYNC1H1, SEC61A1, PCMTD1, NUP43, GPX7, FBXO8, SOCS6, GOLGA2, CDC42SE1, KALRN, TRIM35, FERMT2, ELAC2, AP1G1, ANKRD33B, LRWD1,
GOLGA4, FUBP1, ZBTB22, DNPEP, SEC63, NNT, AMIGO2, ACVR2B, TRPM4, GCN1, RRM1, E2F7, SLC35B1, LAMB3, LARP1, CCDC92, KIAA0586, ZNF543, DGCR2, GHR, PABPC4, CLUH, PSAP, ZNF24, KBTBD4,
CEP20, TGFBR2, GPNMB, RBM5, TMPPE, NFE2L2, STAT1, TST, GPR39, LANCL1, NPAT, PMPCA, FDFT1, AVL9, FUNDC2, ATXN1L, PSRC1, RLIM, GAN, APH1A, ZKSCAN1, CCNK, ZNF804A, INTS14, FKBP8,
MAP3K5, SYNJ2, FCHO1, PPP1R2, AKAP13, NAXE, CENPO, RNASEK, TM4SF1, KAT7, RASSF7, BTN3A1, GNAO1, ZNF280B, PTP4A2, CREBBP, RTCA, ADSL, FITM1, TBCD, RALGAPA2, AOC2, AMER1, KLHDC3, NFATC2,
SEC24A, NUAK2, STIP1, CISD3, NOL6, TXN2, SCAMP3, SLC39A6, LETMD1, SYMPK, PTAR1, PEX19, LAPTM4A, KATNAL1, NECTIN2, EMC7, ARHGAP29, TAGLN, AP3M2, STAM2, LYRM4, EHD1, NFIA, TMEM120A, FGFRL1,
MORC2, TAP1, VAPB, WDR43, KRT18, SLC12A2, EIF4G1, CASP4, NUDT3, SLC71A2, FAM135A, PIGU, SAFB, MICAL1, RNF123, WDR90, ENSG00000173867, AMMECR1L, KCTD21, RNF144B, ZDHHC16, H2BC8, UBE2D1, OGA, SERTAD1,
BCL9L, CTDSPL2, CTSB, TTYH2, YARS1, ERP29, STARD8, BCL9, ECHDC1, SMTNL2, EXOC2, ZBTB20, PRDX5, EFR3A, GPCPD1, LEMD3, ATF2, ZNF433, PREB, INTS1, HNRNPD, ZNF284, UBR1, CNN3, DNAJB11,
VPS72, KIF20A, GOLGA1, METAP1, RMP64, PLA2G12A, GRAMD1A, AFAP1, ZNF592, MT-CO3, SMAD4, ATP7B, SPG21, TNFAIP8, COPZ1, SLC2A1, CD276, ACE, RBM23, ZNF768, SRRM1, RPTOR, MAP3K7, PLCXD1, TEAD2,
ERBB2, TNNT1, SLX4, HDLBP, ATF5, NPNT, DTD1, CNDP2, KANSL1, GNB4, PIP4K2B, H4C14, ENSG00000263020, UBTF, RCN2, H1-10, SCAF8, POM121, VAMP2, PDCD10, SLC9A6, CSNK2A1, PIAS4, HES1, ITGB8,
PLPP5, CCNY, PSMD2, PSMD6, CES2, HIF1AN, CRIM1, TLL1, G2E3, AGTPBP1, VPS13D, EGR3, RTRAF, DNAJC14, DDX19A, BTBD9, CDK9, EHMT1, EGFR, IQCB1, GIGYF2, SETD2, SF3A1, CORO1C, SSH3,
G3BP2, DAB2IP, ZMAT2, ZNF891, UBOX5, PUF60, EIF3B, SLC25A28, IDH1, DSTYK, MBTPS1, GEN1, RETREG2, ZNF865, LAMP3, TENT5C, CEP57L1, GDE1, TSC22D1, PLEKHG6, SLX1A, OPTN, GAREM1, FGD1, MRC2,
CLP1, TEAD3, TUT4, VARS2, THAP11, BFAR, RBCK1, MT-CO2, LMO4, ADNP2, RAB5IF, SEMA7A, C6orf136, BCL2L11, DAGLA, PIGP, TCF4, NDUFA9, BRAP, CHPF, CPS1, RASSF3, STK11IP, NETO2, ABCF1,
TOMM20, RPL29, AKAP9, ESD, SLC44A1, TYK2, IFT57, BRD10, AGFG1, UBE2G1, CUL3, YY1, TMED10, RPL37A, RBM4B, CDCP1, SCAF1, SYT1, DIPK1B, ZNF512B, WDR83OS, REEP3, BICRA, SPTBN2, HCN3,
TNS3, UBE2G2, SRGN, RER1, WWP2, SPHK2, RAB40B, PJA2, RFC5, PRAG1, PLEKHF2, CACFD1, PCNX1, VASH2, ATP13A2, EPHB4, GON4L, ZZEF1, THOC5, TGDS, MAP3K1, PPFIA1, HELLS, MRGBP, XPNPEP1,
COPS7A, CDIP1, GALNT18, DOCK6, EVL, SEC16A, SLC9A1, BACH2, RAB2B, UGCG, HDAC4, BLZF1, MTHFD2, ZER1, POP5, CAMSAP3, SLC16A3, PCGF2, UHRF2, MYO1E, SHC1, TMEM151A, LIG1, REPIN1, TNFRSF12A,
TLE5, DTX3L, SINHCAF, RMND5A, CYCS, RNF145, POLE2, SPRED1, NUP210, GTF3C3, CNOT9, CTBP2, FKTN, NIN, PDCD2, ACACA, NCK2, KXD1, LOXL1, KLHL11, CD164, SLC25A22, TRAK1, EXOC6B, PCDH7,
SELENOF, PRC1, GAPDH, SERINC5, TNKS2, NSD3, PAK1, PIK3IP1, SERINC2, ST13, RAB12, GPR137B, CHST15, NCKAP5L, RANBP2, RAB31, GFOD1, GEMIN7, ARPP19, DCAF6, PDE7A, ICAM5, C2CD3, CRTAP, ATP13A1,
EXT2, VASH1, ZNF43, HCFC1, ATP2B1, COX15, FRMD6, SMNDC1, INSIG1, SUPT16H, CTNND1, SLX4IP, TRIP10, ZNF358, TUBA8, SLC26A6, SLC46A1, PPRC1, ETV3, FARP2, MAN1A2, E2F2, ZNF92, IL17RA, LEPR,
MCM2, PTPRE, RBX1, PLOD2, POLR1A, UBA2, PAAF1, LTBR, SMG9, IFIT2, CAPN7, DENND4B, TSNAX, RBM33, TNS1, KDM2A, ALOXE3, IST1, ARID5B, PCYT2, TBC1D24, ITSN2, FZD3, NIPSNAP1, CDC6,
SNRPB, MPI, HIVEP2, DOT1L, FZD7, GPATCH3, SLC2A12, EPN1, LAMB2, KRTCAP2, RNF24, ZNF792, MOSPD2, MKKS, HYCC2, ITSN1, HELZ2, FNIP2, AXL, UTP23, ZFYVE16, STK16, MAP3K6, MUC16, INF2,
ARTN, SLC35F3, LRRC42, PLCE1, LBR, CCNT1, TTC17, EEIG1, BMP4, SDC1, MED13, AKAP1, CNOT3, DUSP7, LAMA5, DDAH1, COPB2, RECQL4, GALNT10, NUP205, TMCO6, NXPH4, RPRD2, SEPTIN9, ZDHHC5,
UBE2J2, USP28, TMOD3, NT5C3B, NR2F2, ARPC2, KPNB1, SPTSSB, SDHC, AGRN, LCP1, TRAF4, GMPS, SGK3, NFKBIZ, CLN8, KLHDC10, CILK1, ZNF721, WDR47, GIGYF1, DYNLRB1, NRARP, TPCN1, SUV39H1,
MCMBP, PROM2, RTN4RL2, GNAS, ACVR2A, CAPRIN2, DLGAP4, IL21R, SLC25A25, DCBLD1, UBE2D4, CUX1, MRPL36, COL27A1, DHCR7, SUGP2, APOO, DRAXIN, CUL4B, NCOA1, SRSF10, PAXIP1, ERGIC2, TMT1B, MAP3K2,
TMEM254, MRTFA, SIKE1, NFKB2, SND1, EML6, MYO9B, BICC1, SP2, SIRPA, FOS, MEF2A, SNRNP200, DCLRE1B, BTG3, R3HDM4, PPM1K, SF3B3, TRIM33, SEC61A2, TCTA, AKAP11, PTPN9, MFN2, DTNA,
CBFA2T3, LRRC17, GTF2A1, HEATR1, ZNF141, PHKB, UCHL3, ARHGDIA, POLG, WIPI1, SLC16A9, NAB2, TAOK2, ZFAND5, RFFL, PRR36, ZCCHC2, FUT4, WDR76, SLC2A3, PPTC7, PATL1, USP13, YIPF5, ANKRD40,
BIRC3, ZBED8L, STAT3, MED24, ECH1, MTSS2, PRELID3B, LIMK2, LASP1, CCAR2, SNX17, MYO19, HARS1, BCORL1, RESF1, UPF2, ZNF343, NAMPT, DYRK1A, PFKFB2, TRMT10C, MCM3, SNX33, DENND2B, TM9SF4,
ZNF74, PRKCSH, CLK2, FLNC, ATL2, ESRRA, SARAF, ABHD4, SEC24B, RNFT1, MAPK8, CENPN, B4GALNT3, RTKN2, SRCAP, ARHGAP11A, SCN5A, OS9, PLEKHG4, ASNS, GNPTAB, BBS10, POMT1, FOSL2, MOB3B,
TOX3, MCRS1, ZNF652, MSH3, ELL3, TAF10, DHX16, ZNF121, MTMR9, NDUFV1, PPAT, GIT1, VDAC2, BMP2K, CELSR1, CELF2, CARM1, PHLPP2, SLC35D4, PSME3, ZSWIM4, BHLHE40, USP37, TMX2, RTL10
